Organism: Rattus norvegicus
Source: miEAA, GO Annotations indirect mature

microRNAs (1):
rno-miR-127-3p

microRNA set: negative regulation of type 2 immune response (GO:0002829)
